Gene list: muscle cell morphology variant WBPhenotype:0000904
Species: Caenorhabditis elegans
Database: WormEnrichr library RNAi Phenotypes WormBase 2018
Set type: genes associated with a phenotype

Genes (10):
tbx-9, tln-1, tfg-1, tni-3, elp-1, pat-3, tbx-8, unc-27, tni-1, pat-2
